# fungal-type cell wall organization

Organism: Candidozyma auris
Source: Gene Ontology annotations
Aspect: biological process
Evidence codes: IEA electronic annotation; IMP mutant phenotype

A process that is carried out at the cellular level which results in the assembly, arrangement of constituent parts, or disassembly of the fungal-type cell wall.

Genes annotated directly (6):
- B9J08_001242: acts upstream of or within, IEA
- B9J08_004783: acts upstream of or within, IEA
- B9J08_005473: acts upstream of or within, IEA
- CAS5 (Cas5p): acts upstream of or within, IMP PMID:34730409
- PMR1 (Ca(2+)/Mn(2+)-transporting P-type ATPase PMR1): acts upstream of or within, IMP PMID:34160238
- VAN1 (Van1p): acts upstream of or within, IMP PMID:34160238

Further genes annotated to more specific terms (4):
- XOG1 (glucan 1,3-beta-glucosidase)
- B9J08_003480
- B9J08_000614
- B9J08_002109

Identifier: GO:0031505
Parent terms: is a cell wall organization; is a fungal-type cell wall organization or biogenesis
Child terms with annotated genes: fungal-type cell wall disassembly (3); fungal-type cell wall assembly (1)
